Transcription factor: CRX (cone-rod homeobox)
Species: Homo sapiens
Database: ChEA3 tissue library, brain
Content: genes co-expressed with the factor in samples of this tissue

Co-expressed genes (300):
AMD1P4, PDE6A, TMEM236, HCAR1, IKZF3, TCF23, RP11-307A17.2, TNFRSF9, GALR1, GGT6, KCNK6, KIR3DX1, SACK1F, TRA2A, CTCFL, MDM4, LRRC74B, SLFN12L, RP5-1000K24.2, NIBAN3, ATP8B3, IYD, SPN, C5AR2, NCMAP,
KLRD1, PLIN5, LINC02898, PKD1L2, OCLN, CASP14, RP11-749H20.3, PTBP2, PTPN7, KCNA7, PTGIR, FBXO48, LDHAL6CP, NANOG, OLA1P3, CA5A, CCL28, CASP2, TOGARAM2, ANKRD10, ZNF716, PAN3, RNF125, ZNF969P, TOR1AIP2,
SLC25A45, HSD17B2, NUGGC, TCAF2, SAG, TRIM72, PRRG4, PIGR, USHBP1, SEC14L6, GCSAML, UGT2A1, SLC5A1, AL365202.1, NECTIN4, ZC3H11D, MCOLN2, KLRK1, KCNE4, NPFFR1, IAH1, HTN1, GCNT3, OTUD6A, DELEC1,
C6orf132, MMS22L, UBE2Q2P2, FCRL2, ZBTB8B, CYP1A2, CNOT9, CFAP69, ZNF286A, F2RL3, TSLIG3C, DAAM1, ADH4, EFCAB3, WFDC1, RP11-568K15.1, ZNF665, C4orf36, CTC-281F24.3, GRM6, ALPK1, AP006285.1, AP006285.2, HNRNPA1P54, TRIM73,
ARHGAP15, GSDMA, MR1, EYS, TNFAIP8, SCIN, RP1-76C18.1, STRN3, PARP15, MEIOC, SDR42E1, TECRL, ADGRE2, PABPC1P11, ANKLE1, EIF4E, IDO2, PCBD2, SLC30A2, ZNF793, ITK, ACSM2A, NUDT19, MZB1, RP11-153M7.3,
CIROZ, RDH16, RP11-386I23.1, GIPR, CNKSR3, ZNF121, BSND, SNX29P2, GTF2IP7, CASP10, SLC22A25, CCDC38, ATP6V0D2, REXO1L1P, RP11-10O17.1, RP11-286N22.8, ZC3H12D, GABPB2, CTD-2206N4.4, ACSM2B, DSG3, ADGRF1, CHST5, MARCKSL1P2, FCAR,
SPATA6L, MEFV, CYP4F8, SIGLEC10, SPIB, RP4-635E18.9, TMEM68, MOCOS, HELB, CLN5, MRPS17P1, RP11-74M13.4, TLCD2, RNF223, TSPAN10, LGSN, MCOLN3, CFAP107, MYOM3, PGBD4, CABP4, RHOH, LSM12, LILRA2, C1orf56,
IL12RB1, TMEM154, ZNF556, TRIM38, ARID2, AC073065.3, ZNF562, ORC6, TMEM209, YWHAQP5, P2RX4, CCDC122, CTD-2554C21.2, CCDC200, NLRP12, C16orf54, TMEM40, SH2D3A, AC156455.2, C1orf167, SHISAL2A, ZNF891, CATSPERB, STMND1, CA6,
SRSF6, SLC35A3, ZNF774, CRACR2A, CA5B, GADL1, TPH2, PCDHA9, ADGRD2, KCNG4, AP002962.1, CSNK1A1, NMNAT1, MPV17L, RP11-15G8.1, CYSLTR1, MYCBPAP, TP53, INTS6, ZNF557, RP11-58E21.1, FANCD2, SLC5A5, ZBTB25, ZNF101,
LAT2, ADNP, AICDA, RP1-296G17.3, FER1L5, CLEC7A, POU2F3, CCDC150, ZNF286B, TMEM105, PLA2G4D, KCNE1, ZNF554, AKR1B15, TRAPPC3L, AC109486.1, FGD2, ANP32E, ACTR3C, FAM221A, RP11-153I24.5, TMPRSS11BNL, KCNMB1, ACKR2, BTBD19,
MYLK3, G6PC1, LCLAT1, MTPAP, FYB2, GBP4, HAMP, ZBTB8A, HERC2P5, FFAR2, SLC26A8, SFXN2, KLHL33, MTND4P30, SULT2A1, HTRA4, PINLYP, HERC2P8, CDKL1, LDHC, DOCK8, TMPRSS4, GSTO2, IQANK1, TMEM52B,
ANKS4B, CLLU1, TEX35, MOGAT3, LY9, TRAPPC2, CCN5, SLC14A2, HYAL4, CENPK, DENND2C, MTO1, RP11-44F14.1, OR7D2, FAM110D, RP13-198D9.4, CLN3, XDH, ZFP42, SLC34A2, NOSTRIN, TMPRSS11B, EMP2, NCKAP1L, MTF2
